CHD1 MEL cell line mm9
Mus musculus, Enrichr library ENCODE TF ChIP-seq 2015

Set type: target genes near binding peaks of a transcription factor in ChIP experiments
Resource: http://genome.ucsc.edu/ENCODE/downloads.html

Genes (689):
0610039K10Rik, 1110038B12Rik, 1600014C23Rik, 1600020E01Rik, 1700007L15Rik, 1700052K11Rik, 1810009A15Rik, 2410006H16Rik, 2900009J06Rik, 4930413G21Rik, 4930515G01Rik, 5031425E22Rik, 5430405H02Rik, 5730408K05Rik, 9330179D12Rik, 9530052E02Rik, Aagab, Abhd16a, Acer3, Adam10, Adamts3, Adcy6, Aff1, Aff3, Ago2,
Akirin1, Akt1s1, Akt2, Aldh4a1, Aldoa, Amfr, Ammecr1, Ankmy2, Ankrd12, Ankrd13a, Ankrd52, Anln, Anp32a, Anp32b, Ap3s1, Apbb1ip, Hap1, Aqp9, Por, Arid1b, Arl2, Arl6ip6, Arpc2, Arpc4, Arsg,
Asah1, Asns, Atf5, Atg101, Atg12, Atg16l2, Atp13a3, Atp5pd, Atp6v0c, Atp6v0c-ps2, Atp8a1, Atpsckmt, Atrnl1, B3gnt2, Bacc1, Banp, BC005537, BC048644, BC065397, Bccip, Bcl11a, Bcl2, Bora, Bptf, Brat1,
Brd2, Btf3, Btk, Bzw2, C130036L24Rik, Ca1, Calm3, Calr, Cbx5, Cby1, Ccdc85c, Ccnd2, Ccnt2, Cct5, Cd47, Cd48, Cdc40, Cdipt, Cdk16, Cdk2ap1, Cdk6, Cdkn1b, Cdv3, Cenpa, Cenpe,
Cenpn, Cenpp, Cers2, Cfap77, Cflar, Cggbp1, Chaserr, Chchd7, Chd2, Chmp3, Cks2, Clic1, Clk3, Cln8, Cmc2, Cmtm7, Cnot6, Cops5, Cox20, Cpeb2, Cpsf2, Creb1, Crebzf, Cspp1, Ctbp2,
Cul2, Cux1, Cwc27, D130020L05Rik, Dbf4, Dbp, Dcps, Ddhd1, Ddit3, Ddit4, Ddx3x, Ddx3y, Ddx54, Ddx6, Dedd2, Dgat2, Diaph1, Dap3, Dlst, Dnajc14, Dohh, Dot1l, Dpm1, Dpp4, Dpp9,
Drc8, Dut, E230016M11Rik, Eed, Eef1a1, Eef1d, Eef1g, Eif1a, Eif1ax, Eif2s2, Eif3b, Eif4a2, Eif4e, Eif4enif1, Eif5, Eif5a, Elovl6, Eno1, Eno1b, Eno3, Epb41l4aos, Erbin, Ero1a, Ewsr1, Fam20b,
Fam227a, Fam53c, Fanci, Fancm, Fbxo3, Fbxo33, Fem1c, Fgf11, Fkbp3, Flcn, Fos, Foxc2, Frat1, Frat2, Frmd6, Fus, Fut8, Fzd7, Gadd45a, Galnt10, Gapvd1, Gas5, Gata1, Gatad1, Gclm,
Gdf9, Get3, Gfi1b, Gipc1, Git2, Glrx5, Gm10052, Gm14634, Gm16062, Gm16796, Gm5643, Gm6787, Gm6793, Gm6981, Gm7854, Gnb2, Gnl3, Golm1, Golph3, Gpatch2, Gpbp1, Gpr108, Gpx1, Grb2, Gripap1,
Grk2, Gse1, Gtf2a1, H2-DMa, H2ac4, H3c2, Hapstr1, Hcfc1, Hdac1, Hdac2, Hdac7, Hdgf, Hectd1, Hexim1, Hipk3, Hmgb2, Hnrnpa0, Hnrnpa1, Hnrnpa3, Hnrnpll, Hnrnpu, Hoxc5, Hoxc6, Hoxc9, Hsp90ab1,
Hspa8, Hyal2, Hyal3, Hyi, Ifi47, Igf1r, Ikzf1, Ilk, Inava, Ino80d, Ino80dos, Inpp5f, Ip6k1, Iqce, Iqch, Irf2bp2, Irs2, Itfg1, Itga4, Ivns1abp, Jmy, Junb, Elk1, Kcnn4, Kctd2,
Kdm6a, Kdm6b, Keap1, Klhl17, Kmt2e, Larp1, Lgals9, Lockd, Lpin2, Lrpprc, Lrrc41, Lsg1, Luc7l2, Luc7l3, Macroh2a3, Madd, Malat1, Map7d1, Mat2a, Maz, Mbd6, Mblac1, Mbnl1, Mbnl2, Mbnl3,
Mbtd1, Med13l, Med14, Meis1, Memo1, Mfsd11, Mgme1, Mgrn1, Mia2, Mid1ip1, Minpp1, Mir142, Mir150, Mir1894, Mir1949, Mir1956, Mir1982, Mir21a, Mir3069, Mir3077, Mir5114, Mir5121, Mir5131, Mir5136, Mir707,
Mir9-2hg, Mki67, Mlec, Mlst8, Mm2pr, Mocs3, Mgat2, Mpst, Mroh8, Mrpl46, Mrps11, Mrps18b, Mrps27, Msh4, Msh5, Msl2, Mterf3, Mtmr14, Mtmr3, Mttp, Muc13, Myb, Myl12a, Myl12b, Mzt1,
N4bp2, Naa16, Nadk2, NAT6, Ncoa1, Ndst2, Neat1, Nfatc3, Nfe2, Nfe2l2, Ninl, Nkiras1, Nktr, Nmral1, Nmrk1, Noct, Myc, Nol8, Nop56, Npm1, Nr3c1, Nr6a1, Nrbf2, Nucleolin, Oaz1,
Oaz1-ps, Ocrl, Oga, Ogt, Osbpl8, Ostf1, Pabpc1, Pafah1b1, Pafah1b3, Particl, Paxip1, Pbrm1, Pcbp1, Pdik1l, Per2, Pex39, Pfn1, Pgk1, Phf10, Phip, Phka2, Phkb, Phrf1, Pik3r1, Pik3r3,
Pip4k2b, Pip5k1c, Pitpnc1, Pkm, Pknox1, Plag1, Plcl2, Plxna3, Polr1a, Polr1g, Polr2l, Ppan, Ppia, Ppp1cc, Ppp1r10, Ppp1r12a, Ppp1r13l, Ppp1r15b, Ppp1r9b, Ppp4r3a, Ppt2, Pqbp1, Prkci, Prmt2ip, Prpf38b,
Prpf40a, Prrc2a, Prrt1, Psip1, Psma7, Ptbp3, Ptcd2, Ptcd3, Ptdss1, Pten, Ptma, Ptov1, Ptpn7, Ptpn9, Ptprv, Pygo2, Rab26os, Rab28, Rab5if, Rabggtb, Rack1, Raly, Ran, Rbbp6, Rbm3,
Rbm3os, Rbm5, Rc3h1, Rcc2, Rdx, Rest, Rhbdd3, Rhoa, Rita1, Rlim, Rmnd5a, Rnasek, Rnf139, Rnf17, Rnf44, Rpl10, Rpl10a, Rpl13, Rpl13a, Rpl15, Rpl19, Rpl22, Rpl27a, Rpl3, Rpl31,
Rpl36a, Rpl36al, Rpl39, Rpl4, Rpl6, Rplp1, Rpn2, Rps11, Rps17, Rps24, Rps4x, Rps7, Rps8, Rpsa, Rrp8, Runx1, Rusc2, Ryk, Sap18, Sap18b, Sat1, Scarna13, Scd2, Secisbp2, Selenoh, Selenow,
Senp6, Septin11, Septin8, Serinc3, Setd1b, Setd2, Sh3bgrl, Siah1b, Sigmar1, Sik3, Slc16a3, Slc16a6, Slc22a3, Slc25a21, Slc25a40, Slc25a43, Slc26a1, Slc35e2, Slc38a2, Slc3a2, Slc45a3, Slc7a5, Slfnlnc, Sltm, Smarca4,
Smc3, Snhg1, Snhg10, Snhg4, Snhg5, Snhg8, Snora24, Snora28, Snora3, Snora62, Snora69, Snora70, Snora74a, Snora81, Snord110, Snord12, Snord16a, Snord17, Snord19, Snord2, Snord22, Snord32a, Snord33, Snord34, Snord35a,
Snord35b, Snord38a, Snord43, Snord45b, Snord45c, Snord47, Snord49a, Snord49b, Snord52, Snord55, Snord57, Snord65, Snord68, Snord69, Snord82, Snord83b, Snord95, Snord96a, Snw1, Snx5, Snx9, Socs7, Sod2, Spata17, Spen,
Srek1ip1, Srm, Srpk1, Srpk2, Srsf10, Srsf2, Srsf3, Srxn1, Ss18l1, Ssb, Stag2, Stc2, Steep1, Sumo2, Syn1, Syvn1, Tacc1, Tada3, Taf15, Tal1, Tardbp, Tbc1d17, Tbrg4, Tcerg1, Tcp11l2,
Tcp11, Tcta, Tdrd3, Tdrp, Tent4a, Tgfb1, Tgif1, Them6, Thrap3, Thumpd3, Tigd5, Timeless, Timm17b, Tjp3, Tle3, Tlk2, Tmed7, Tmem198b, Tmem260, Tmem64, Tmem97, Tomm20, Tra2b, Traf7, Trib2,
Trip10, Trir, Trmt10a, Tsc22d2, Tspan4, Tspoap1, Tst, Tubb5, Txnip, Uba1, Ubb, Ube2a, Ube2b, Ube2d2a, Ube2e3, Ube2w, Ubp1, Ubtf, Uchl3, Uck2, Unc13d, Uqcrh, Uqcrq, Uros, Usp15,
Usp4, Uspl1, Utp18, Uty, Vamp5, Vamp8, Vars1, Vegfa, Wasf1, Wasf2, Wasl, Wdr44, Wtap, Xylt1, Ybx1, Zbtb1, Zbtb25, Zbtb37, Zc3h4, Zeb2, Zeb2os, Zfand3, Zfas1, Zfp13, Zfp148,
Zfp207, Zfp219, Zfp27, Zfp36l1, Zfp36l2, Zfp383, Zfp526, Zfp703, Zfpm1, Zfx, Znfx1, Zscan10, Zwilch
